microRNA set: interstitial matrix
Species: Mus musculus
Database: miEAA, miRPathDB GO Cellular component mature

microRNAs (1):
- mmu-miR-466f-5p
